Organism: Homo sapiens
Source: Harmonizome dataset CCLE Cell Line Gene Expression Profiles
Set type: cell line
Association: gene-cell line associations by differential expression of gene across cell lines
Measurement: gene expression by microarray

High expression (828):
THPO, DLL3, ANKS4B, CRHR2, PDK4, INO80E, NAXE, LOC283194, IRF2BP1, DR1, TAOK2, C1orf210, DEDD, DLL4, NFATC2IP, SRCAP, KCTD13, ABCD3, PRSS53, ZNF747, C2CD4B, EFCC1, CACNA1D, SLITRK2, NKX2-1,
KCNB2, OR51E1, CDIPT, TMEM219, RNF40, HMGB3, FOXJ1, TBC1D10B, HIRIP3, GLS2, PAGR1, ZC3H18, LRFN2, TMEM198, CCSER2, LOC100506730, CMIP, HES7, HDGF, ISG20L2, FNBP1L, FUT6, NOL3, GSE1, SMAP1,
TRIM46, LY6G5C, PEX19, TOMM40L, PRR14, ZNF513, LOC100506098, FOXA2, SETD1A, ATP6AP1, ZNF511, ATXN2L, SPNS1, ZCCHC14, SBK1, DNTTIP2, MAZ, USP21, CXCL16, SEZ6L2, TMEM125, TOLLIP, TM4SF4, HYAL2, LFNG,
SACK1E, ZNF503, ARHGEF10L, VEGFB, PCSK1, ESPL1, EXOSC6, WSB2, POLR3E, ORAI3, DCTN5, GPR3, UBE2Q1, B3GAT3, KCNJ11, TBX10, WFDC10A, OR51E2, NR0B2, MTUS1, FBRS, BCAR3, ESPN, SLC38A10, PRMT6,
BSN, NABP2, GTF3C1, VPS37A, NCSTN, CNNM3, ZNF688, ALG14, ZFPM1, CD99L2, ASCL1, TRIM68, MSRA, ATG2A, LCMT1, GCH1, TERF2IP, PRCC, PYGO2, SSR4, SELENOW, OSBPL10, C17orf100, LCOR, ADCYAP1,
CBLN4, ZBTB7C, FBXO31, LOC440981, ZNF764, SIKE1, ARHGEF11, VGF, DMPK, LOC554206, RERE, ST18, DNAJC6, H2BC21, MAB21L4, KDM6B, PARD6A, ZSWIM5, RBM8A, CNKSR3, MECP2, PCIF1, KATNIP, SAMD10, CDC50B,
TGIF1, CELF3, POLR2C, ASIC2, DAGLA, GDI1, LTAP1, RHBDD2, CALCB, RWDD3, SMG5, TYW1, MTCP1, YPEL3, FOXA3, NXPH4, NIT1, PMF1, RAI2, FAAH, KCNE4, TCEAL8, TMX2, BTBD3, LRP5,
SLC68A1, GNAO1, TUFM, CHRD, IMPA1, PIGM, MAPKAPK5, FAM3A, ARHGAP39, C2CD4A, GOLT1A, VAC14, RAB3C, PHTF1, FOXJ3, C2orf15, FFAR2, TFAP2D, PCDH20, LILRA3, PPP4C, SCAMP5, RABEP2, GSK3A, CGA,
IDS, ZNF785, RNF212, TMEM61, SIPA1L3, ALDOA, LINC00261, ZNF689, ZNF629, NUDT22, SLC25A22, CPM, EMC10, OLFML3, LOC145837, DTX3, SPPL2B, PTCHD4, CFAP276, FOXP4, CD2BP2, NECAP1, BTG1, SH2B1, VWA5B2,
CRYBA2, B3GALT2, MON1B, RNF186, METTL25B, ZNF48, TMED4, SEC11C, ZNF618, RANBP10, CMTM4, SPRED2, SNAP25, FBXL8, PUSL1, GRAMD2A, SLC52A2, WBP11, ERLN, CCAR2, FKRP, GRIP2, MLXIP, ARHGEF39, TMEM59,
HOXB6, UBAP2L, TOX3, PLPPR1, MRPL49, ANXA13, ZFHX3, SCN3A, GCLM, RPTOR, MANEAL, ZMYND15, NRAS, NKX2-1-AS1, RUSF1, VBP1, ATF6B, ABCA4, IRX2, SPATA2L, BAALC-AS2, HSD3B7, KLHL36, GNB1, MACC1,
GRIN1, RASD1, HCN3, RIMKLA, TEX2, RAB1B, CDH7, OAT, KCTD12, VAMP2, UBFD1, TMEM39B, SRSF8, MTMR7, TXNDC12, IMPA2, PTMS, TNS2, SLC38A3, PTP4A3, SERGEF, CASZ1, NOX4, ILF2, SOAT2,
HOXB5, CNNM1, DNAJC12, PRMT8, RTBDN, CFAP126, GCG, NSUN4, RBBP8, FBXO21, PBXIP1, NEURL1, TNRC6A, ATF2, PAM, PRR18, MUC13, PGM5, KIF3B, SOX14, CHGB, ID2, TMEM132D, DLL1, APRT,
FBLN7, SPIRE2, TMED6, MRPL35, SLC38A11, TPD52, GPBAR1, SLC50A1, SIGIRR, EPOR, GORASP1, H2BC12, KLRC3, RET, HSBP1, MTCH2, SYT11, KIF22, VMA22, PLXNB1, CENPB, RGS4, GALNT18, KDM8, HYOU1,
ZNF668, FYB2, TPPP, CALR, NPM2, BCAS2, CCT3, ZNF768, LOC100506107, KLC2, KBTBD4, OSBP, LIN7C, ARHGAP1, ATP6V1B2, COQ9, ACTL10, ZNF24, EML4, CLDN5, MIGA1, SF3B4, UNC13A, INTS5, AKIRIN1,
ADRB1, TAFAZZIN, ANO8, ANGEL1, LPIN2, PHC2, KCNG3, RPRD2, LYSMD1, SLC18A1, IST1, GLTPD2, PRM3, FLJ22184, SMIM11, OS9, USB1, F8, TTR, SRPK3, MTSS1, ATOH7, ZFP91, LINC00526, COBL,
ZNF664, BCL7B, GNPNAT1, RELCH, TMEM231, DKC1, TLCD4, CPE, SST, CDK5R2, RAP2A, TXLNA, CA6, TGFB3, VAV2, YWHAE, PLPP5, SPTBN4, RAB2A, VAMP7, TIMM22, CNPPD1, WBP2, SPRYD4, SLC44A3,
CDCA8, DCTPP1, TMED2, CHRNB2, KCNK9, CPT2, AGPAT1, RP9P, LMAN1, DEXI, HNF1A, AIRIM, TSHZ2, TM4SF5, SCG2, EVA1A, ZBTB7B, RIMBP2, ARHGEF16, TUSC3, POLR3GL, ARID1A, AP2A1, SCGN, SLC25A44,
CYP27B1, PTPRT, WDR7, OTUB1, SGF29, IRAK1, SAXO5, NHLH2, MED29, SLC25A21, SCARB2, GRK2, CFL1, VPS4B, GOLPH3, LOC100128840, FXR2, ENO3, GORASP2, PROC, RELA, SYP, KDF1, BAIAP3, TFAP4,
PEX10, RPRML, ZNRF1, SPACA4, SLC7A2, CHPF, PRDX3, FST, APOA2, ZNF784, CLEC12A, HS3ST6, TMEM223, LOC100506713, U2AF2, UFM1, SLC9A3-OT1, F11R, STPG1, NKAIN2, LRRIQ3, REPIN1, ARFGEF3, GRINA, DBNDD1,
ZNF687, KPNA6, DPH2, GABARAPL2, AKR7A3, CORO2B, SMPD3, SSBP3, TMEM53, A1CF, PHKG2, TUBB3, CTBP1, PEX5, SNTB1, XPO7, RSBN1, NSMCE1, DISP2, CACNA1H, TRAPPC9, CBX6, PCBP2, FEM1A, GOLM1,
RFX6, CYB561D1, NRSN2, NCK2, PNPLA2, COTL1, COPZ1, RNASE4, GALNS, PRR12, BSDC1, COX10, E2F4, FEV, NTS, EEF1AKMT3, MBIP, AHI1-DT, VAX2, KCNA2, SFTA3, DYRK1B, MTHFSD, CHMP1B, SELENOF,
P4HTM, LAGE3, MAPK8IP1, SCAMP4, SMOC2, NAPA, RPL28, MGAT4A, MMP15, ANG, GPBP1L1, SLC36A4, DCAF8, DHX38, LOC100506851, TRUB1, ADAM6, DUSP6, PPIA, ERBB3, FBRSL1, MPP1, HID1, PLEKHG5, LOC100507221,
PRB4, PDE11A, RNF183, TM2D3, CPLX1, NINJ2, GSK3B, SLC22A15, SERPINI1, CAPN10, VPS54, RHBDL1, PDXDC1, DLGAP4, DPP3, HIPK2, B4GALT3, ZNF620, NOVA1, LOC283335, ATP6V0D1, RPRD1A, FAM90A1, THEM6, NAGS,
CAMK2B, PITHD1, ANKRD65, CNOT3, ZKSCAN2, ABCC8, PAEP, MS4A8, IGSF21, LIN7B, PRB3, SYT4, RPH3AL, FAM174B, ZNF503-AS2, ZNF778, PLA2G4F, FAM91A1, MRPS21, NAA40, CNOT12, AP1G1, PIGN, AP3B2, LOC100505666,
LARGE2, CTRL, ENTPD2, CCDC106, ASPHD1, CERS2, GANAB, NAT16, SUDS3, DUSP8, NSG2, IRGQ, TRIM44, PEX11B, C16orf86, HIPK3, UBXN10, DNALI1, TKFC, FGF14, COMMD7, FZD1, TM7SF2, FANCA, PLCB1,
TM6SF1, SPINDOC, TLL2, NCOA5, KCNH2, CIAO2B, MLF2, RBM15B, DCTD, FREY1, ATMIN, LOC100507670, CELF4, HECTD3, RNF41, DPM3, MBD6, NUDT14, WDTC1, FICD, SF3A3, CENPBD1P, SLC29A4, RIIAD1, LOC100131564,
TRIM27, PROX1, MAPK8IP2, TRIM33, DCLRE1B, B4GALT6, TUT1, SSTR1, B3GALT1, MYG1, KCNH8, ASGR1, SCN7A, F5, HPN, CIAPIN1, CPSF7, NUMA1, SERPINA10, MCUR1, GALNT13, RAB30, BRSK1, CHMP1A, RUSC1,
DHFR2, SF1, TCAIM, CCDC163, MICOS10, CDCA7L, MYEF2, PPCS, SYN1, MINK1, VWA1, ZDHHC2, ELAPOR1, KCNH6, APOM, FITM1, SLC39A5, DACH2, XPO6, ST6GALNAC4, GRM4, DHRS4-AS1, GADD45A, RHCE, EAF1,
SDHC, IRS2, FBXL14, LINC01963, CMPK1, PTPRA, FCSK, ARK2N, ZNHIT2, CTBP1-DT, NUCB1, FBXW11, HEY2, BCL2L2, CHUK, STIM2, ALOX12B, VSX1, WWOX, TMEM121B, ICA1, HNF4G, UFC1, SCP2, RAB2B,
WDR6, CBLN1, MRPL2, RXRB, ENO1-AS1, PPP1R3B, LINC00102, PUM1, AFDN, ATP1A1-AS1, RAP1GAP2, XBP1, RAB11A, PAX9, HSF1, ASB4, PRKAR1A, R3HDM4, CANT1, TMEM258, GLMP, SMARCC2, RGL3, FAM110B, SEZ6,
PRUNE1, TM9SF4, CHN2, PELI2, FAM185A, PARM1, KCNF1, PTPN23, CYC1, RAB25, TMEM145, TMEM179B, RMC1, DPP4, GFOD2, CALCA, FAM222A, CA8, NIP7, ESYT1, LCN15, DEAF1, BRF2, HRH3, XKR4,
PHLDA1, RAB6A, IDH3G, FGL1, PRKCSH, TMCO4, H2BC7, SLC35C1, KHDRBS2, SENP1, CILK1, FRS3, ZBTB39, INSM1, CD5, DOK6, MEP1B, CAMSAP3, SNAI3, CFAP418, SAFB2, SNHG14, GABARAP, RNF44, CORO1B,
TH, RIMS2, CPEB3

Low expression (1028):
FAM170A, ZDHHC8, UBAP1L, OLR1, ARHGEF17, DTX2P1-UPK3BP1-PMS2P11, COQ7, FAM124A, TBX19, MYO18B, SIGLEC11, CDPF1, LOC100506882, NUDT5, MLC1, YME1L1, LOC100506476, GDF10, HCAR1, CYP2C19, CFAP251, FAM13B, TNFSF11, UNC80, CWC25,
SNX12, PRR22, ZNF208, CCN4, NHERF4, ACACB, DDX31, PRDX6, RGS18, LOC100506675, NVL, NDUFB6, PKHD1L1, MMP8, LOC285847, TAF7L, FXYD6, TLL1, TPRXL, CUL2, DOCK8-AS1, CFAP210, KRTAP4-9, SYN2, TFF2,
ADAD1, SLC22A16, UHRF2, ZNRF4, DLX5, BICD2, ORC3, ABCD4, NLRP14, NPY2R, MYOT, MGC15885, CD247, TAF1B, DHRSX, BCAS3, SLC6A7, FGD5, ASB5, LOC727944, CD19, COX8C, FCN3, OR8B8, ACTL7A,
LOC100506870, C4BPA, TUBAL3, ZBTB34, TRHR, KLF14, EIF2A, NPY5R, ZNF527, NEK6, CLHC1, HRCT1, KCNA3, S100A7A, IMPDH1, GIPC2, CREM, ALKBH8, SPATA19, MEI1, EPHA5, RHBDL3, LBP, IVNS1ABP, ADARB2-AS1,
INPP4A, LOC100507140, TSC1, LOC339166, HIPK4, PARP11, ETFBKMT, PEAK1, PTPRU, MTPAP, UFSP2, ASIC5, ASAP3, TIE1, NTNG2, LDLRAP1, LINC00310, IGSF9B, CDKL3, TMEM35B, COX6B2, GAPVD1, LOC100506459, AMT, NECAB2,
AQP1, CELA3A, DMRT3, DCSTAMP, PICSAR, CD1C, FBXO38, LOC284865, ANXA2P2, TPTE, RSU1, GINM1, KRT10-AS1, SPRR1B, LOC100506457, KRT10, ADAM18, KRT75, LOC100130428, CHRND, TENT2, RXRG, CCDC87, LRRTM4, DIXDC1,
ARL10, OTX2-AS1, SLC20A1, ARSK, ACP3, CLTCL1, CDYL2, UTS2B, LCE3D, CILP2, CXCL5, ANAPC4, FNIP1, SEMA4A, LUC7L3, FLJ45513, FRMPD3, XRCC2, KLRG1, OLFM2, C15orf32, SLC24A3, OR12D3, HCCS, CDH26,
KRTAP13-1, CLVS2, CPA2, SEC24B, PKD1L2, HSPA14, FILIP1, LINC00189, RAB9A, UNC79, GUCY2D, SLC22A14, RYR3, PTGIR, FLJ25758, TPH2, OR5K1, SLC13A3, MEIOC, ZFP42, GPR18, IGBP1, PSAPL1, CYP2C18, PLAC4,
S1PR5, TRAV17, H2BC1, OSGEPL1, KRTAP9-4, OR14J1, ASMTL-AS1, LAMC3, FNDC9, LOC171391, SYNPR, NLRP5, HORMAD1, HBD, SLC5A4, PRPF18, DNAAF1, DGLUCY, GPA33, SYTL5, ASIC1, PDHA1, MTIF2, PIP4K2A, LAS1L,
ADSS2, HECW1, ADCY7, NOTCH2, DMC1, PRSS36, GRIK1-AS2, ATP1A4, SULT4A1, ERCC2, C16orf89, PPP1R16B, WDR4, CDC123, NOTCH3, CILP, SGCD, KRT6B, TREM2, SNX31, FMO4, ZBED6, ZP1, SPATA31F1, OR5L2,
FRZB, ZBED2, TXK, AURKC, EIF2D, LOC100506813, RPS14, PIEZO2, MRPS22, WFDC10B, IKBKE, TMSB10, STOML3, CYSLTR1, A2M, CHST9, LOC100505870, SEC31B, ZNF438, CORIN, PCA3, CHRDL1, LITAF, MARCHF1, TFAP2E,
IL2RG, PPP4R1L, PGK2, FPR1, CLDN15, PROM2, TSSK1B, EDAR, FAM9B, ETFDH, MAPKBP1, KRTAP2-2, SYNPO2, RIMS3, HOATZ, RPS4Y1, WDR49, CXCR1, MEFV, ANK1, USP16, ZNF440, FUT9, TAS2R50, MRGPRX2,
KIN, PLPPR5, SAG, PEX5L-AS2, DCHS2, SOD1, CAPN13, MZT2B, EXOC1, RFPL3S, MAGEA10, CREG2, MSR1, OXGR1, NDUFAF7, C2orf42, UPF2, PCDHGC4, OR51M1, SPATA31F2P, MSS51, DIPK1C, ZNF248, LOC729164, ZNF217,
APOBEC3D, ARAP3, GH1, CTNNAL1, WDR18, OR51B2, HAPLN3, CYTL1, KRT84, STGC3, GAREM2, PSMB1, CRAMP1, IRAG1-AS1, KRTAP4-11, PHC3, UBXN2A, ZNF169, FDXACB1, IFNA2, MUCL1, IL22, MS4A3, GDPD3, EFNB3,
SYT6, IER5, CYP1A2, FGFBP1, TEX10, LINC00326, GPR85, STAM, SLAMF9, PRMT2, LSM11, C2orf80, MOB3C, ANKFN1, ANKRD26, OXR1, PWWP3B, ADPRHL1, RIC3, RMND1, SETD4, PUM3, RASSF9, CEP350, SCEL,
IL24, RMDN3, SRC, LINC00518, DHX58, CHODL, MRTFA, LINC00313, TPRG1, PKD2L2, PRKCB, CERS3, CKM, GUK1, SAMM50, TPR, FMNL1, ZMYM6, ZNF582, TPSAB1, DIP2A, COMMD6, POMT2, GCSAM, CBLL2,
VASN, RAET1E, GPSM1, COL11A2, EVI2B, COL5A3, PNKD, LINC00305, SUSD3, ATRX, CHAT, GANC, SLC17A4, CNIH4, SLC26A7, WDR53, SRRD, RGS10, ERVV-1, PLCXD1, ATP8B5P, DLK1, CLXN, SHOC1, HTR1F,
KRTAP4-1, GRIK1-AS1, GCOM1, KLHL20, KIF19, CRLF3, YTHDC1, OSBPL11, TSSK3, ZBTB47, RILPL2, SRGAP2, ASPG, NMNAT2, SPINK13, DCT, FAM181B, HNRNPU, LARP7, IFNA6, STAB1, TMPRSS4, ROPN1, TTC23, GRIN2B,
CDC20B, TRDMT1, IL31RA, MSX2, DBF4B, TMEM72-AS1, MST1, GPR88, EGFL6, THEMIS2, GGNBP2, EMILIN2, SALL4, LOC440434, CHST3, ABRAXAS1, FREM2, ULK4, NIBAN3, CBR3, SHISAL1, C14orf180, CLPS, RPA4, NLRP2,
OR4D1, PAPOLB, CNEP1R1, LINC00174, KCTD15, SERPINA9, CYP27C1, PPP1R27, TBCE, RBMY2FP, H4C7, EDNRA, PREX1, TSHZ3, SYCN, GBA3, LOC100507461, WNK3, NOX3, KCNK4, CLDN18, NENF, GPATCH2, ZBTB43, ZBTB49,
LOC100507513, BDNF-AS, RC3H1, HEMK1, PANK3, ZNF423, CLDN19, ZNF281, MAGEE1, PPP1R18, CCNB3, LAMA3, OR6A2, THADA, CDHR1, CNTN6, C21orf58, BOD1L1, CPA1, KRT38, IFT172, SLC22A8, ADCY10, TGIF2, SAMSN1,
MAGEA8, PER3P1, TRAV8-6, UBTD1, CYP4B1, AVPR1A, RD3, ZNF202, LOC151484, TRPC2, DEFB119, CCR2, IDO1, ZNF451, MMP21, ZNF37A, TACR3, OAF, RNF145, SLC5A7, ERMARD, DPPA4, LINC00588, GATA3, LINC00458,
MAGEC3, CACNG6, MMP2, REC114, WAC, HDAC9, SNX16, OPCML, ZC3H11A, WDR13, DCAF6, GALR3, N4BP1, IQSEC2, PPP3R2, SLC26A4, SLC5A5, RPS6KC1, DPEP2, NR5A2, ZFP30, LINC02961, DCP2, MLLT10, CHD9,
SPATA24, SERINC5, INSL4, DLEC1, CDC23, CLK4, UBLCP1, AIPL1, PDGFRB, LOC401442, AASDH, CALB1, ST6GALNAC6, NOD1, CFAP45, GYG2, B3GALT5-AS1, LOC340074, WDR11, MIR29C, TRMO, DSC1, CEP290, ARHGAP6, ST6GALNAC5,
ASAP1-IT1, GALNT17, ZNF831, GABRA5, PKLR, ZC3H12D, IRX4, GIN1, GPR4, TMEM260, JAK2, RXRA, AMOTL1, DIO2, PET100, ELK4, DUSP26, KCNIP4, SPDYA, LMNTD1, CYP27A1, GRHL2, USP29, GNG2, PMCH,
NR6A1, TMPRSS11D, GREM1, RPPH1, SYCE1, PNPLA1, OR6B1, OR5I1, COA6, ABCB5, NSRP1, SPATA31D1, CLDN16, JPH2, HLCS, CHRNA3, H4C6, SAMD14, NPHP3-AS1, NME1, CERCAM, ACTC1, ZNF33A, EME1, TAS2R39,
PRR5, PHEX, GAL3ST3, PLCG1, FLJ31104, PLEKHO2, VWF, TMEM100, LOC642852, PDZD7, NPR3, LINC00473, LINC01553, GRID1, GORAB, FAM13A-AS1, ARL6IP5, RBM41, NLRC3, P2RX7, NKPD1, CDC16, MTR, ANGEL2, CABP5,
KRT2, SKA3, MEGF6, ABHD4, CFAP69, SH3KBP1, PDZD2, ASB16, FAM162B, METTL27, DSC3, POU2AF2, ZMAT4, BRWD1-AS1, ZPLD1, RO60, GLIS1, IFNA10, DNAJC7, IFNLR1, MFSD6L, SERPINB4, MGC16025, FERD3L, GNPAT,
C22orf23, FER, TBL1Y, TRMT10A, DIPK2B, TGM2, BMX, PROK2, LINC00319, THG1L, ATP5F1C, KRT85, ALPK2, OPN5, CLRN1, USP9X, NAA20, DNAJC13, MIR3682, PLD5, GLT8D2, TRH, SERPINB2, KLHL14, LOC284080,
SNX32, REEP2, ZSCAN23, RASL11B, BRIP1, TMEM37, SAP25, ATP11C, COLGALT2, FANCE, UBXN8, MSH4, NUCKS1, MAGEC2, DNAJC9-AS1, MOGAT1, NLRP1, LOC100129104, LINC00466, TMEM139, EFCAB12, WDR91, NCR2, COL27A1, CDO1,
CEP43, HOXB1, LOC100506895, NUDT9, LUZP4, IL1B, SLK, HGF, ATP2B3, FZD2, POU4F2, GTSF1L, STRA6, OFCC1, NUP54, LOC340357, PTPRB, ADAMTSL4, TCL1A, TNPO1, LOC100129034, WDR41, CIB3, C22orf42, GPR101,
OPRM1, OR5P2, GNRH1, CCDC43, LOC100507283, SLC23A3, ANXA2, LOC339807, EIF3L, MAMSTR, RAB6B, MCHR1, VGLL4, CCR9, NCAM1, ADGRF3, SLC22A9, GAP43, KIF3C, ADSL, TEX36, LALBA, MAP3K3, GNAT3, CHIA,
CHD1, OR2F1, RPL23, DMTF1, CCL19, HSPA4, ZNF200, RBM24, LOC339975, CCNE1, GRHPR, LZTR1, SERPINC1, NDUFA11, PNISR, PLGRKT, LOC100507351, CCL13, NFE2, DNAJC2, LOC729173, R3HDML, PLAC1, NEK8, SLC41A1,
PLP1, NGFR, PCMT1, TRPA1, DARS2, TTC39B, TTTY12, PCDHB4, DYDC1, SERTM1, PHGDH, RNF122, LOC100507516, EDARADD, EGFLAM, FPR3, FXR1, ITIH3, TTTY15, CEP135, PNLDC1, LPAR5, OMA1, EIF2S3, LST1,
APCDD1, FAM135B, PRF1, ASPM, TMEM106A, PI3, PRDX1, FGF4, MILR1, CCDC15, UTP6, GAS1, MAGEB3, ZBTB37, MORC3, SSH2, ELP1, LDHAL6B, CD7, ZW10, SLC15A3, TRAV12-3, RASGRP4, RBX1, CAPNS2,
PLK5, TGFBR1, CD28, RANBP6, VPS11, MIP, LEMD1, IHO1, CMKLR1, TRBV10-2, CRTAP, AK4, MOB3B, SNAPC4, ARHGAP21, ADAMTS13, CPS1-IT1, FMO3, TTLL13, BRD7, FHIP2A, INPP5F, OAS3, KLK8, TSEN15,
CNBD1, MYLK-AS1, RTP1, PSMD11, SLC17A6, LRRC15, TLR6, VIT, NTAN1, ISLR2, TLR10, RCL1, GYS2, RBMS2, TTC1, ACE2, ELF5, NLGN4X, NUDT6, STK31, U2AF1, PRRC2C, CD36, SOX21, USP25,
DSEL, LINC00163, SEMA5B, ACBD6, SEC61A2, MPP2, SLC10A2, CXXC1P1, GVINP1, PLPPR4, JAM2, AMZ1, COL18A1-AS1, ADAMTS20, OR51B6, CD81, ASB14, CDH8, TSPYL6, PRPH2, BNC2, CAB39L, MRGPRX1, UFD1, CXCR4,
SLC12A3, ZNF70, KCNJ14, NHSL3, DUSP14, LMO1, FAM124B, BTF3, PLPP4, AADAC, GPR173, RAB18, TSKU, TACSTD2, RIC1, ASB3, SLC35B3, ARHGAP18, SPRY3, TAS1R1, AAA1, SEMG1, DNAJC5B, TTLL2, PRDM10-DT,
PLIN3, PPARD, STX6, DCX, ABI3BP, ITGA5, POM121L12, CETN1, ZNF565, CLDN8, CTAGE11P, ZCRB1, TEFM, TNS4, FMN1, ADGRF5, NUFIP2, SLITRK4, ABCG5, CEACAM19, AAK1, LOC143188, MS4A1, UBE2B, RHOD,
TTLL11, OR1Q1, FAH, LINC00330, PSMB7, CD27, PSMA6, SYT15, GATA4, SLC44A2, PABPC4L, CACNB4, FAM9C, ZNF569, CRYZL1, SFI1, MTIF3, TRAF1, GPR52, DNAJB4, TUT7, XYLT2, LOC284561, MVB12B, PTRH2,
BTBD7, WNT5B, TAT

Gene list: HCC1833
cell line derived from lung (Cancer Cell Line Encyclopedia)
